microRNA set: Zfp709
Species: Mus musculus
Database: miEAA, miRTarBase mature

microRNAs (3):
- mmu-miR-743b-3p
- mmu-miR-706
- mmu-miR-743a-3p
